Phenotype: High palate (part 3 of 3)
Species: Homo sapiens
Database: Human Phenotype Ontology gene annotations
Description: Height of the palate more than 2 SD above the mean (objective) or palatal height at the level of the first permanent molar more than twice the height of the teeth (subjective).
Identifier: HP:0000218
Synonyms: Elevated palate; High arched palate; High, arched palate; High-arched palate; Increased palatal height; Palate high-arched
Parent terms: is a Abnormal palate morphology
Child terms with annotated genes: High, narrow palate (171)

Genes with this phenotype in their diseases, continued:
- FARSB: Rajab interstitial lung disease with brain calcifications 1 (OMIM:613658, 1/1)
- LRRC8A: Autosomal non-syndromic agammaglobulinemia (ORPHA:33110, occasional); agammaglobulinemia 5, autosomal dominant (OMIM:613506)
- RAI1: Potocki-Lupski syndrome (OMIM:610883)
- GFPT1: congenital myasthenic syndrome 4C (OMIM:608931); Congenital myasthenic syndrome with glycosylation defect (ORPHA:353327, frequent)
- TMEM216: Joubert syndrome 2 (OMIM:608091); Orofaciodigital syndrome type 6 (ORPHA:2754, frequent)
- MID1: Opitz GBBB syndrome (ORPHA:2745, occasional); X-linked Opitz G/BBB syndrome (OMIM:300000)
- ATP7A: occipital horn syndrome (OMIM:304150)
- DMXL2: developmental and epileptic encephalopathy, 81 (OMIM:618663, 4/6)
- TFAP2A: Branchio-oculo-facial syndrome (ORPHA:1297, frequent)
- RFX7: intellectual developmental disorder, autosomal dominant 71, with behavioral abnormalities (OMIM:620330, 3/14)
- FGF8 (fibroblast growth factor 8): Midline interhemispheric variant of holoprosencephaly (ORPHA:93926, frequent); Lobar holoprosencephaly (ORPHA:93924, frequent); Alobar holoprosencephaly (ORPHA:93925, frequent); 2 more
- NSDHL: CK syndrome (ORPHA:251383, very frequent); CK syndrome (OMIM:300831)
- DONSON: Meier-Gorlin syndrome 10 (OMIM:621528, 1/4)
- FOXH1: Midline interhemispheric variant of holoprosencephaly (ORPHA:93926, frequent); Lobar holoprosencephaly (ORPHA:93924, frequent); Alobar holoprosencephaly (ORPHA:93925, frequent); 1 more
- RECQL4: Baller-Gerold syndrome (OMIM:218600); rapadilino syndrome (OMIM:266280); RAPADILINO syndrome (ORPHA:3021, frequent); 3 more
- FIG4: Yunis-Varon syndrome (OMIM:216340, 15/19)
- MYH3: Autosomal recessive multiple pterygium syndrome (ORPHA:2990, frequent); Freeman-Sheldon syndrome (OMIM:193700); Sheldon-Hall syndrome (ORPHA:1147, frequent)
- GNB1: intellectual developmental disorder, autosomal dominant 42 (OMIM:616973, 1/13); Global developmental delay-neuro-ophthalmological abnormalities-seizures-intellectual disability syndrome (ORPHA:488613, occasional)
- MT-TS1: mitochondrial complex IV deficiency, nuclear type 1 (OMIM:220110)
- CCDC47: trichohepatoneurodevelopmental syndrome (OMIM:618268, 4/4)
- USP9X: X-linked female restricted facial dysmorphism-short stature-choanal atresia-intellectual disability (ORPHA:480880, occasional)
- CTNNB1: severe intellectual disability-progressive spastic diplegia syndrome (OMIM:615075)
- KBTBD13: Childhood-onset nemaline myopathy (ORPHA:171439, occasional)
- IBA57: multiple mitochondrial dysfunctions syndrome 3 (OMIM:615330, 1/2)
- EFL1: Shwachman-Diamond syndrome 2 (OMIM:617941, 4/6)
- RPS6KA3 (ribosomal protein S6 kinase A3): Coffin-Lowry syndrome (OMIM:303600); Coffin-Lowry syndrome (ORPHA:192, frequent)
- CNOT1 (CCR4-NOT transcription complex subunit 1): Pancreatic agenesis-holoprosencephaly syndrome (ORPHA:556955, occasional)
- ADA2: Diamond-Blackfan anemia (ORPHA:124, occasional)
- ANAPC7: Ferguson-Bonni neurodevelopmental syndrome (OMIM:619699, 3/11)
- NFIX: Marshall-Smith syndrome (OMIM:602535, 1/2); Malan overgrowth syndrome (ORPHA:420179, occasional)
- SLC17A5: free sialic acid storage disease, infantile form (OMIM:269920)
- MYL1: congenital myopathy with reduced type 2 muscle fibers (OMIM:618414, 1/2)
- CD79B: Autosomal non-syndromic agammaglobulinemia (ORPHA:33110, occasional)
- WLS: Zaki syndrome (OMIM:619648, 8/8)
- FANCB: Fanconi anemia (ORPHA:84, occasional)
- TOGARAM1: Joubert syndrome 37 (OMIM:619185, 1/5)
- PPP1CB: Noonan syndrome-like disorder with loose anagen hair 2 (OMIM:617506, 3/8)
- RPS23: brachycephaly, trichomegaly, and developmental delay (OMIM:617412, 1/2)
- PPP1R21: neurodevelopmental disorder with hypotonia, facial dysmorphism, and brain abnormalities (OMIM:619383, 5/9)
- DDX59: orofaciodigital syndrome V (OMIM:174300, 3/5)
- SIX1: branchiootorenal syndrome 1 (OMIM:113650, 1/17)
- RPL26: Diamond-Blackfan anemia (ORPHA:124, occasional)
- KCNH1: Zimmermann-Laband syndrome 1 (OMIM:135500); Zimmermann-Laband syndrome (ORPHA:3473, occasional); Temple-Baraitser syndrome (ORPHA:420561, occasional)
- FH: fumaric aciduria (OMIM:606812)
- PURA: PURA-related severe neonatal hypotonia-seizures-encephalopathy syndrome due to a point mutation (ORPHA:438216, occasional); PURA-related severe neonatal hypotonia-seizures-encephalopathy syndrome due to a point mutation (OMIM:616158, 3/11); Severe neonatal hypotonia-seizures-encephalopathy syndrome due to 5q31.3 microdeletion (ORPHA:314655, frequent)
- NF1: Neurofibromatosis type 1 due to NF1 mutation or intragenic deletion (ORPHA:363700, occasional)
- COX6A2: mitochondrial complex IV deficiency, nuclear type 18 (OMIM:619062, 2/2)
- ERCC4: Fanconi anemia (ORPHA:84, occasional)
- HNRNPU: 1q44 microdeletion syndrome (ORPHA:238769, occasional)
- TPM2: congenital myopathy 23 (OMIM:609285); Typical nemaline myopathy (ORPHA:171436, frequent); Cap myopathy (ORPHA:171881, frequent); 3 more
- PYROXD1: myofibrillar myopathy 8 (OMIM:617258, 7/9)
- NOTCH2NLC: Oculopharyngodistal myopathy (ORPHA:98897, frequent)
- TAF6: Alazami-Yuan syndrome (OMIM:617126)
- POLR2A: neurodevelopmental disorder with hypotonia and variable intellectual and behavioral abnormalities (OMIM:618603, 5/14)
- GUK1: mitochondrial DNA depletion syndrome-21 (OMIM:621071, 1/1)
- AP1S2 (adaptor related protein complex 1 subunit sigma 2): Fried syndrome (ORPHA:85335, frequent)
- THOC2: X-linked intellectual disability-short stature-overweight syndrome (ORPHA:457240, frequent)
- RPS24: Diamond-Blackfan anemia (ORPHA:124, occasional)
- PEX11B: Zellweger syndrome (ORPHA:912, frequent)
- TIMM50 (translocase of inner mitochondrial membrane 50): 3-methylglutaconic aciduria type 9 (OMIM:617698, 1/1)
- PEX26: peroxisome biogenesis disorder 7A (Zellweger) (OMIM:614872, 1/1); Zellweger syndrome (ORPHA:912, frequent)
- MRAS: Noonan syndrome (ORPHA:648, very frequent)
- COL6A1: Ullrich congenital muscular dystrophy 1A (OMIM:254090)
- IER3IP1: microcephaly, epilepsy, and diabetes syndrome 1 (OMIM:614231)
- SKI: Shprintzen-Goldberg syndrome (OMIM:182212, 30/37)
- SURF1: mitochondrial complex IV deficiency, nuclear type 1 (OMIM:220110)
- TRIP12: Clark-Baraitser syndrome (OMIM:617752)
- COLEC11: 3MC syndrome 2 (OMIM:265050, 2/10)
- RILPL1 (Rab interacting lysosomal protein like 1): oculopharyngodistal myopathy 4 (OMIM:619790, 1/2); Oculopharyngodistal myopathy (ORPHA:98897, frequent)
- CDC45: Meier-Gorlin syndrome 7 (OMIM:617063, 3/15)
- FOXL2: blepharophimosis, ptosis, and epicanthus inversus syndrome (OMIM:110100)
- RCC1: infection-induced acute-onset axonal neuropathy (OMIM:621333, 1/21)
- NPHP1: Bardet-Biedl syndrome (ORPHA:110, frequent)
- CAMSAP1: cortical dysplasia, complex, with other brain malformations 12 (OMIM:620316, 4/5)
- PTPN14: lymphedema-posterior choanal atresia syndrome (OMIM:613611)
- NDC1: neurodevelopmental disorder with achalasia, polyneuropathy, and alacrima (OMIM:621328, 3/4)
- AIFM1 (apoptosis inducing factor mitochondria associated 1): spondyloepimetaphyseal dysplasia, Bieganski type (OMIM:300232)
- GLE1 (GLE1 RNA export mediator): lethal arthrogryposis-anterior horn cell disease syndrome (OMIM:611890)
- PGM2L1: neurodevelopmental disorder with hypotonia, dysmorphic facies, and skin abnormalities (OMIM:620191, 6/8)
- SATB2: chromosome 2q32-q33 deletion syndrome (OMIM:612313); SATB2-associated syndrome due to a pathogenic variant (ORPHA:576283, occasional); SATB2-associated syndrome due to a chromosomal rearrangement (ORPHA:251028, frequent); 1 more
- NOTCH2: acroosteolysis dominant type (OMIM:102500)
- SPTBN4: neurodevelopmental disorder with hypotonia, neuropathy, and deafness (OMIM:617519, 5/6)
- GNPAT: rhizomelic chondrodysplasia punctata type 2 (OMIM:222765)
- PIGW: Hyperphosphatasia-intellectual disability syndrome (ORPHA:247262, occasional); hyperphosphatasia with intellectual disability syndrome 5 (OMIM:616025, 1/1)
- SCARF2: Van den Ende-Gupta syndrome (ORPHA:2460, frequent); van den Ende-Gupta syndrome (OMIM:600920, 6/6)
- ADSS1: Adenylosuccinate synthetase-like 1-related distal myopathy (ORPHA:482601, occasional)
- STAT3: hyper-IgE recurrent infection syndrome 1, autosomal dominant (OMIM:147060, 31/61)
- NAA10: microphthalmia, syndromic 1 (OMIM:309800, 4/4); Ogden syndrome (OMIM:300855)
- ARL6: Bardet-Biedl syndrome 1 (OMIM:209900, 1/1); Bardet-Biedl syndrome (ORPHA:110, frequent)
- RPS29: Diamond-Blackfan anemia (ORPHA:124, occasional)
- SMARCD1: Coffin-Siris syndrome 11 (OMIM:618779, 2/5)
- SETD5: Distal deletion 3p syndrome (ORPHA:1620, frequent)
- LZTFL1: Bardet-Biedl syndrome (ORPHA:110, frequent)
- FANCD2: Fanconi anemia (ORPHA:84, occasional)
- BMP4: Microphthalmia with brain and digit anomalies (ORPHA:139471, occasional); microphthalmia with brain and digit anomalies (OMIM:607932)
- TBC1D24: DOORS syndrome (ORPHA:79500, very rare); DOORS syndrome (OMIM:220500, 7/20)
- RPS20: Diamond-Blackfan anemia (ORPHA:124, occasional)
- SIX3: Midline interhemispheric variant of holoprosencephaly (ORPHA:93926, frequent); Lobar holoprosencephaly (ORPHA:93924, frequent); Alobar holoprosencephaly (ORPHA:93925, frequent); 1 more
- LMNA: Hutchinson-Gilford progeria syndrome (ORPHA:740, frequent); Mandibuloacral dysplasia with type A lipodystrophy (ORPHA:90153, occasional); mandibuloacral dysplasia with type A lipodystrophy (OMIM:248370)
- PLAA: PLAA-associated neurodevelopmental disorder (ORPHA:521426, frequent); neurodevelopmental disorder with progressive microcephaly, spasticity, and brain anomalies (OMIM:617527, 2/7)
- QARS1: diffuse cerebral and cerebellar atrophy - intractable seizures - progressive microcephaly syndrome (OMIM:615760, 2/3)
- RBM10: TARP syndrome (OMIM:311900)
- RUSC2: intellectual developmental disorder, autosomal recessive 61 (OMIM:617773, 2/3)
- DHPS: neurodevelopmental disorder with seizures and speech and walking impairment (OMIM:618480, 1/5)
- MDGA2: developmental and epileptic encephalopathy 122 (OMIM:621608, 1/8)
- CRELD1: Jeffries-Lakhani neurodevelopmental syndrome (OMIM:620771, 1/18)
- COL9A3: Autosomal recessive Stickler syndrome (ORPHA:250984, occasional)
- RYR1: congenital multicore myopathy with external ophthalmoplegia (OMIM:255320); Congenital multicore myopathy with external ophthalmoplegia (ORPHA:98905, occasional); King Denborough syndrome (OMIM:619542, 1/1); 1 more
- OCLN: pseudo-TORCH syndrome 1 (OMIM:251290)
- SDCCAG8: Bardet-Biedl syndrome (ORPHA:110, frequent)
- WNT5A: autosomal dominant Robinow syndrome 1 (OMIM:180700)
- KRAS (KRas proto-oncogene, GTPase): cardiofaciocutaneous syndrome 2 (OMIM:615278); cardiofaciocutaneous syndrome 1 (OMIM:115150, 2/3); Noonan syndrome (ORPHA:648, very frequent); 2 more
- SOX9: campomelic dysplasia (OMIM:114290, 1/5)
- SNRPB: cerebrocostomandibular syndrome (OMIM:117650, 5/15)
- XRCC2: Fanconi anemia (ORPHA:84, occasional)
- LETM1 (leucine zipper and EF-hand containing transmembrane protein 1): neurodegeneration, childhood-onset, with multisystem involvement due to mitochondrial dysfunction (OMIM:620089, 1/18)
- ASH1L: intellectual developmental disorder, autosomal dominant 52 (OMIM:617796, 1/1)
- SLC26A2: Multiple epiphyseal dysplasia type 4 (ORPHA:93307, occasional)
- CHRNB1: congenital myasthenic syndrome 2A (OMIM:616313, 1/1)
- THSD4 (thrombospondin type 1 domain containing 4): aortic aneurysm, familial thoracic 12 (OMIM:619825, 1/8)
- RRAS: Noonan syndrome (ORPHA:648, very frequent)
- NODAL (nodal growth differentiation factor): Midline interhemispheric variant of holoprosencephaly (ORPHA:93926, frequent); Lobar holoprosencephaly (ORPHA:93924, frequent); Alobar holoprosencephaly (ORPHA:93925, frequent); 1 more
- PHIP: PHIP-related behavioral problems-intellectual disability-obesity-dysmorphic features syndrome (OMIM:617991)
- DPYD: Dihydropyrimidine dehydrogenase deficiency (ORPHA:1675, occasional)
- FGFR2: Familial scaphocephaly syndrome, McGillivray type (ORPHA:168624, frequent); Beare-Stevenson cutis gyrata syndrome (OMIM:123790, 1/1); Crouzon syndrome (OMIM:123500, 7/8); 5 more
- SCLT1: Bardet-Biedl syndrome (ORPHA:110, frequent)
- ZNF292: intellectual developmental disorder, autosomal dominant 64 (OMIM:619188, 1/15)
- GAS1: Midline interhemispheric variant of holoprosencephaly (ORPHA:93926, frequent); Lobar holoprosencephaly (ORPHA:93924, frequent); Alobar holoprosencephaly (ORPHA:93925, frequent); 1 more
- ARHGEF2: neurodevelopmental disorder with midbrain and hindbrain malformations (OMIM:617523, 1/2)
- PIGU: glycosylphosphatidylinositol biosynthesis defect 21 (OMIM:618590, 2/5)
- MSL2: Karayol-Borroto-Haghshenas neurodevelopmental syndrome (OMIM:620985, 1/25)
- SLX4: Fanconi anemia (ORPHA:84, occasional)
- FAM149B1: Orofaciodigital syndrome type 6 (ORPHA:2754, frequent)
- TCOF1: Treacher-Collins syndrome (ORPHA:861, occasional)
- YARS2: Mitochondrial myopathy and sideroblastic anemia (ORPHA:2598, very frequent)
- MED12: FG syndrome type 1 (ORPHA:93932, frequent); Lujan-Fryns syndrome (ORPHA:776, very frequent); intellectual developmental disorder, X-linked, syndromic, Lujan-Fryns type (OMIM:309520, 5/5); 1 more
- GJA1 (gap junction protein alpha 1): oculodentodigital dysplasia (OMIM:164200, 4/8)
- SIK3 (SIK family kinase 3): spondyloepimetaphyseal dysplasia, Krakow type (OMIM:618162, 2/2)
- FLCN: Potocki-Lupski syndrome (OMIM:610883)
- MYOD1: myopathy, congenital, with diaphragmatic defects, respiratory insufficiency, and dysmorphic facies (OMIM:618975, 1/1)
- PYCR1: autosomal recessive cutis laxa type 2B (OMIM:612940, 2/4)
- FAAP100: Fanconi anemia (ORPHA:84, occasional)
- NEB: nemaline myopathy 2 (OMIM:256030, 3/7); Autosomal recessive distal nebulin myopathy (ORPHA:399103, frequent); Typical nemaline myopathy (ORPHA:171436, frequent); 1 more
- NUP107: Galloway-Mowat syndrome 7 (OMIM:618348); nephrotic syndrome, type 11 (OMIM:616730)
- PLAGL1: Paternal uniparental disomy of chromosome 6 syndrome (ORPHA:96191, very frequent)
- GJA8: chromosome 1q21.1 deletion syndrome (OMIM:612474, 3/21)
- PEX1: peroxisome biogenesis disorder 1A (Zellweger) (OMIM:214100); Zellweger syndrome (ORPHA:912, frequent)
- TACO1: mitochondrial complex IV deficiency, nuclear type 1 (OMIM:220110)
- DHRS3: craniosynostosis-scoliosis syndrome (OMIM:621499, 1/1)
- TRPM3: neurodevelopmental disorder with hypotonia, dysmorphic facies, and skeletal anomalies, with or without seizures (OMIM:620224, 1/7)
- UBA1: Infantile-onset X-linked spinal muscular atrophy (ORPHA:1145, frequent)
- ZNF341: hyper-IgE recurrent infection syndrome 3, autosomal recessive (OMIM:618282)
- ESCO2: Roberts syndrome (ORPHA:3103, occasional); Roberts-SC phocomelia syndrome (OMIM:268300)
- PLXND1: Moebius syndrome (ORPHA:570, occasional)
- BRAT1: neurodevelopmental disorder with cerebellar atrophy and with or without seizures (OMIM:618056)
- RNU5B-1 (RNA, U5B small nuclear 1): neurodevelopmental disorder with seizures and joint laxity (OMIM:621302, 1/1)
- FBXO28 (F-box protein 28): developmental and epileptic encephalopathy 100 (OMIM:619777, 1/1)
- KCNJ6: Keppen-Lubinsky syndrome (OMIM:614098, 1/3); Keppen-Lubinsky syndrome (ORPHA:435628, frequent)
- TUBA4A: congenital myopathy 26 (OMIM:621225, 2/2)
- CUL4B: X-linked intellectual disability, Cabezas type (ORPHA:85293, frequent)
- RIN2: RIN2 syndrome (OMIM:613075, 4/6); RIN2 syndrome (ORPHA:217335, very frequent)
- CIROZ: visceral heterotaxy 14 (OMIM:621080, 1/1)
- HEATR3: Diamond-Blackfan anemia (ORPHA:124, occasional)
- TGIF1: Midline interhemispheric variant of holoprosencephaly (ORPHA:93926, frequent); Lobar holoprosencephaly (ORPHA:93924, frequent); Alobar holoprosencephaly (ORPHA:93925, frequent); 1 more
- CEP290: Bardet-Biedl syndrome (ORPHA:110, frequent)
- HSPA9: even-plus syndrome (OMIM:616854)
- PIGA (phosphatidylinositol glycan anchor biosynthesis class A): multiple congenital anomalies-hypotonia-seizures syndrome 2 (OMIM:300868, 1/2)
- ARCN1: short stature, rhizomelic, with microcephaly, micrognathia, and developmental delay (OMIM:617164, 1/4)
- OTUD6B (OTU deubiquitinase 6B): intellectual developmental disorder with dysmorphic facies, seizures, and distal limb anomalies (OMIM:617452); Early-onset seizures-distal limb anomalies-facial dysmorphism-global developmental delay syndrome (ORPHA:505237, frequent)
- DDHD2 (DDHD domain containing 2): hereditary spastic paraplegia 54 (OMIM:615033, occasional); Autosomal recessive spastic paraplegia type 54 (ORPHA:320380, occasional)
- ANKRD11: 16q24.3 microdeletion syndrome (ORPHA:261250, frequent)
- EYA1: branchiootorenal syndrome 1 (OMIM:113650, 1/17); Otofaciocervical Syndrome 1 (OMIM:166780, 1/1)
- KCNJ5: Andersen-Tawil syndrome (ORPHA:37553, occasional)
- SMG9: NEURODEVELOPMENTAL DISORDER WITH INTENTION TREMOR, PYRAMIDAL SIGNS, DYSPRAXIA, AND OCULAR ANOMALIES (OMIM:619995, 3/5)
- EXOSC9: pontocerebellar hypoplasia, type 1D (OMIM:618065, 2/3)
- MAN2C1: congenital disorder of deglycosylation 2 (OMIM:619775, 1/4)
- PPP2R5D: Houge-Janssens syndrome type 1 (ORPHA:457279, very rare)
- STIL: Midline interhemispheric variant of holoprosencephaly (ORPHA:93926, frequent); Lobar holoprosencephaly (ORPHA:93924, frequent); Alobar holoprosencephaly (ORPHA:93925, frequent); 1 more
- INSR: Rabson-Mendenhall syndrome (ORPHA:769, occasional); Rabson-Mendenhall syndrome (OMIM:262190)
- GPT2: glutamate pyruvate transaminase 2 deficiency (OMIM:616281, 1/3)
- GATA4: 8p23.1 microdeletion syndrome (ORPHA:251071, frequent)
- MED13L: Developmental delay-facial dysmorphism syndrome due to MED13L deficiency (ORPHA:369891, occasional)
- TLK2 (tousled like kinase 2): intellectual developmental disorder, autosomal dominant 57 (OMIM:618050)
- ZNF469: Brittle cornea syndrome (ORPHA:90354, occasional)
- KLHL41: Typical nemaline myopathy (ORPHA:171436, frequent); nemaline myopathy 9 (OMIM:615731, 1/5); Childhood-onset nemaline myopathy (ORPHA:171439, occasional)
- SMC1A (structural maintenance of chromosomes 1A): Cornelia de Lange syndrome 2 (OMIM:300590); Cornelia de Lange syndrome (ORPHA:199, very frequent); Semilobar holoprosencephaly (ORPHA:220386, frequent)
- CHRNG: Autosomal recessive multiple pterygium syndrome (ORPHA:2990, frequent); autosomal recessive multiple pterygium syndrome (OMIM:265000, 11/12)
- GATAD2B: Severe intellectual disability-poor language-strabismus-grimacing face-long fingers syndrome (ORPHA:363686, occasional)
- PIGO: Hyperphosphatasia-intellectual disability syndrome (ORPHA:247262, occasional)
- IGHM: Autosomal non-syndromic agammaglobulinemia (ORPHA:33110, occasional)
- AP4E1: Severe intellectual disability and progressive spastic paraplegia (ORPHA:280763, occasional)
- ATP6V1A: Autosomal recessive cutis laxa type 2, classic type (ORPHA:357074, very frequent)
- INPP4A (inositol polyphosphate-4-phosphatase type I A): neurodevelopmental disorder with growth impairment, quadriparesis, and poor or absent speech (OMIM:621354, 2/2)
- COL11A1 (collagen type XI alpha 1 chain): Marshall syndrome (ORPHA:560, occasional)
- ASPH: facial dysmorphism-lens dislocation-anterior segment abnormalities-spontaneous filtering blebs syndrome (OMIM:601552, 1/8)
- UPF3B: Lujan-Fryns syndrome (ORPHA:776, very frequent); intellectual developmental disorder, X-linked, syndromic 14 (OMIM:300676, 6/11)
- CSNK2A1: Okur-Chung neurodevelopmental syndrome (OMIM:617062, 2/5)
- DPAGT1: Congenital myasthenic syndrome with glycosylation defect (ORPHA:353327, frequent)
- RPS27: Diamond-Blackfan anemia (ORPHA:124, occasional)
- TBCB (tubulin folding cofactor B): neurodevelopmental disorder with behavioral abnormalities and childhood-onset spastic paraplegia (OMIM:621382, 2/8)
- BBS7: Bardet-Biedl syndrome (ORPHA:110, frequent)
- BCOR: microphthalmia, syndromic 1 (OMIM:309800, 4/4)
- AP1G1: Usmani-Riazuddin syndrome, autosomal recessive (OMIM:619548, 1/3)
- MYPN: MYPN-related myopathy (OMIM:617336, 3/4); Cap myopathy (ORPHA:171881, frequent); Childhood-onset nemaline myopathy (ORPHA:171439, occasional)
- TBC1D32: orofaciodigital syndrome IX (OMIM:258865)
- SLC6A17: intellectual developmental disorder, autosomal recessive 48 (OMIM:616269, 3/3)
- KMT2D (lysine methyltransferase 2D): Kabuki syndrome 1 (OMIM:147920, 6/7); Kabuki syndrome (ORPHA:2322, frequent)
- ASPM: microcephaly 5, primary, autosomal recessive (OMIM:608716, 1/1)
- CDH11: Elsahy-Waters syndrome (OMIM:211380, 2/2); Teebi hypertelorism syndrome 2 (OMIM:619736, 12/19)
- SMCHD1: arhinia, choanal atresia, and microphthalmia (OMIM:603457, 27/40)
- ACTB (actin beta): ACTB-associated syndromic thrombocytopenia (OMIM:620475, 1/6)
- MFAP5 (microfibril associated protein 5): aortic aneurysm, familial thoracic 9 (OMIM:616166, 2/5)
- LGI4 (leucine rich repeat LGI family member 4): arthrogryposis multiplex congenita 1, neurogenic, with myelin defect (OMIM:617468, 1/1)
- SCO2: cardioencephalomyopathy, fatal infantile, due to cytochrome c oxidase deficiency 1 (OMIM:604377, 2/4); mitochondrial complex IV deficiency, nuclear type 1 (OMIM:220110)
- MEGF8: MEGF8-related Carpenter syndrome (OMIM:614976, 1/5)
- ECM1 (extracellular matrix protein 1): Lipoid proteinosis (ORPHA:530, frequent)
- YWHAE: 17p13.3 microduplication syndrome (ORPHA:217385, occasional)
- HBA2: Alpha-thalassemia-intellectual disability syndrome linked to chromosome 16 (ORPHA:98791, frequent)
- CPSF3: neurodevelopmental disorder with microcephaly, hypotonia, nystagmus, and seizures (OMIM:619876, 2/8)
- PIK3CD: Autosomal non-syndromic agammaglobulinemia (ORPHA:33110, occasional)
- TET3: Beck-Fahrner syndrome (OMIM:618798, 3/8)
- AMER1: osteopathia striata with cranial sclerosis (OMIM:300373, 15%)
- MAP2K1: cardiofaciocutaneous syndrome 1 (OMIM:115150, 2/3); Cardiofaciocutaneous syndrome (ORPHA:1340, frequent); Noonan syndrome 1 (OMIM:163950)
- HUWE1 (HECT, UBA and WWE domain containing E3 ubiquitin protein ligase 1): intellectual developmental disorder, X-linked, syndromic, Turner type (OMIM:309590, 1/21)
- SOX11: intellectual developmental disorder with microcephaly and with or without ocular malformations or hypogonadotropic hypogonadism (OMIM:615866, 1/2)
- WDR35: cranioectodermal dysplasia 2 (OMIM:613610); short-rib thoracic dysplasia 7 with or without polydactyly (OMIM:614091)
- TRPS1: Trichorhinophalangeal syndrome type 1 (ORPHA:77258, frequent)
- FASTKD2: mitochondrial complex IV deficiency, nuclear type 1 (OMIM:220110)
- MAPK1 (mitogen-activated protein kinase 1): Noonan syndrome 13 (OMIM:619087, 1/7)
- LRRC7: autosomal dominant intellectual developmental disorder 77 (OMIM:621415, 1/1)
- ALG3: ALG3-CDG (ORPHA:79321, very rare); ALG3-congenital disorder of glycosylation (OMIM:601110)
- CD79A: Autosomal non-syndromic agammaglobulinemia (ORPHA:33110, occasional)
- PYCR2: PYCR2-related microcephaly-progressive leukoencephalopathy (ORPHA:481152, occasional)
- PGM3: PGM3-CDG (ORPHA:443811, occasional); immunodeficiency 23 (OMIM:615816)
- CLP1: pontocerebellar hypoplasia type 10 (OMIM:615803)
- ADAT3: Intellectual disability-strabismus syndrome (ORPHA:363528, occasional)
- TMCO1: craniofacial dysmorphism, skeletal anomalies, and impaired intellectual development 1 (OMIM:213980, 11/11)
- RNU4-2: neurodevelopmental disorder with hypotonia, brain anomalies, distinctive facies, and absent language (OMIM:620851, 10/20)

Genes in whose patients this phenotype was looked for and not seen (2):
- SEL1L (SEL1L adaptor subunit of SYVN1 ubiquitin ligase): progressive ataxia absent speech neurodevelopmental disorder with poor growth and dysmorphic facies (OMIM:621067, 0/3)
- WDR83OS (WD repeat domain 83 opposite strand): neurodevelopmental disorder with variable familial hypercholanemia (OMIM:621016, 0/14)

Further genes annotated to more specific terms (72):
AARS1, ACTA2, ADNP, ANTXR1, ARID2, ATN1, BCR, BMPR1A, CARS1, CDC6, CDT1, CHD6, COL3A1, COPB1, CRKL, DBR1, DIS3L2, DPM1, DVL3, ELN, ERCC2, ERCC3, ERMARD, FOXE3, FOXP2,
FZD2, GMNN, GPC3, GPC4, GRB10, GTF2E2, GTF2H5, GTF3C3, H4C5, HECW2, HEY2, INTU, JKAMP, LRP4, MAT2A, MCM3AP, MED12L, MPLKIP, MYH11, MYLK, NDUFAF6, NHS, NONO, ORC4, ORC6,
PCDHGC4, PLOD1, POR, PRKG1, PTDSS1, RNF113A, SLC25A12, SLC25A24, SLC6A1, SLC6A11, SLCO2A1, SMAD4, SMARCA2, SPOUT1, TAOK1, TARS1, TGFBR2, UFC1, VAC14, VPS13B, VPS35L, WASHC5
